GO term: SNARE complex disassembly
Species: Xenopus tropicalis
Database: Gene Ontology annotations
Description: The disaggregation of the SNARE protein complex into its constituent components. The SNARE complex is a protein complex involved in membrane fusion; a stable ternary complex consisting of a four-helix bundle, usually formed from one R-SNARE and three Q-SNAREs with an ionic layer sandwiched between hydrophobic layers.
Identifier: GO:0035494
Parent terms: is a protein-containing complex disassembly; part of vesicle-mediated transport
Aspect: biological process
Evidence codes: IBA biological aspect of ancestor; IEA electronic annotation

Genes annotated directly (3):
- napa (NSF attachment protein alpha): involved in, IBA
- napb (NSF attachment protein beta): involved in, IBA
- nsf (N-ethylmaleimide sensitive factor): acts upstream of or within, IEA
